renal sodium ion transport (GO:0003096)
Drosophila melanogaster, FlyEnrichr library GO Biological Process GeneRIF Predicted zscore

Set type: genes predicted for the term from their co-expression with genes already linked to it

Genes (55):
D2hgdh, Hnf4, lqf, Pkn, Tg, RhoGEF2, Pkg21D, if, CLIP-190, Fmo-2, Wdr62, rhea, Als2, Men, foxo, LpR1, Atg2, sls, Amph, Tango1, PGRP-LC, Itpr, Rim2, poe, shot,
Lk6, Vha55, egl, mxt, Bruce, Irk1, Lpin, Sesn, Sec16, PAPLA1, List, mAcon1, scrib, par-1, sima, Mbs, Tps1, HDAC6, sws, Dys, wdp, ACC, Marf, Dif, Acsl,
anchor, eas, jar, Rbcn-3A, Zasp52
